Term: neuroblastoma
Species: Homo sapiens
Database: DISEASES (Jensen lab), knowledge channel; confidence from 1 to 5
Description: An autonomic nervous system neoplasm that derives from immature nerve cells.
Identifier: DOID:769
Synonyms: neuroblastomas
Parent terms: is a autonomic nervous system neoplasm; is a Primitive Peripheral Neuroectodermal Tumors; is a Neuroblastic Tumor

Genes annotated directly: confidence 5, MedlinePlus (7):
- ALK (ALK receptor tyrosine kinase)
- BARD1 (BRCA1 associated RING domain 1)
- ERBB2 (erb-b2 receptor tyrosine kinase 2)
- KIF1B (kinesin family member 1B)
- LMO1 (LIM domain only 1)
- MYCN (MYCN proto-oncogene, bHLH transcription factor)
- PHOX2B (paired like homeobox 2B)
